# regulation of cholesterol storage

Organism: Homo sapiens
Source: Harmonizome dataset GO Biological Process Annotations 2023
Set type: biological process
Association: gene-biological process associations from curated gene annotations
Measurement: association by literature curation

Any process that modulates the rate or extent of cholesterol storage. Cholesterol storage is the accumulation and maintenance in cells or tissues of cholesterol, cholest-5-en-3 beta-ol, the principal sterol of vertebrates and the precursor of many steroids, including bile acids and steroid hormones. (Gene Ontology, GO_0010885)

Genes (15):
PPARA, TTC39B, SREBF2, TREM2, SCARB1, MSR1, NR1H2, ABCG1, LCP1, CES1, ABCA1, EHD1, NR1H3, PPARG, APOB

Link: http://amigo.geneontology.org/amigo/term/GO_0010885
